# Absent Pinna Reflex (MP:0006358)

Organism: Mus musculus
Source: Enrichr library KOMP2 Mouse Phenotypes 2022
Set type: genes associated with a phenotype
Resource: https://www.mousephenotype.org/

Genes (47):
Agap1, Ap2a2, Bin2, Camsap3, Cdh23, Cep250, Csnk1g3, Duoxa2, Eml1, Espn, Fads3, Fbxo33, Gas2l2, Gdap2, Gpr152, Ildr1, Kdm5b, Klc2, Kmt2e, Ldhb, Lrba, Mau2, Minar2, Mms22l, Msl1,
Mta1, Myo7a, Nsun2, Oard1, Ocm, Peds1, Pop4, Ppil3, Prkab1, Prss53, Pycr2, Rasal2, Rida, Rnf10, Setd5, Slc20a2, Slc25a21, Spns2, Tram2, Ush1c, Wbp2, Wdr47
